# ASTEMIZOLE

Organism: Homo sapiens
Source: Harmonizome dataset DGIdb Drug Targets 2026
Set type: drug
Association: protein-drug associations by data aggregation and curation
Measurement: association by data aggregation

Genes (11):
EED HPSE KCNH1 HRH1 PPARD KCNH2 IDH1 TP53 GMNN CYP2D6 AR

Link: https://dgidb.org/results?searchType=drug&searchTerms=ASTEMIZOLE
